GO term: C-4 methylsterol oxidase activity
Species: Drosophila melanogaster
Database: Gene Ontology annotations
Description: Catalysis of the reaction: 4,4-dimethyl-5alpha-cholest-7-en-3beta-ol + 6 Fe(II)-[cytochrome b5] + 5 H+ + 3 O2 = 4alpha-carboxy-4beta-methyl-5alpha-cholest-7-ene-3beta-ol + 6 Fe(III)-[cytochrome b5] + 4 H2O.
Identifier: GO:0000254
Synonyms: 4-methylsterol oxidase activity
Parent terms: is a oxidoreductase activity, acting on paired donors, with incorporation or reduction of molecular oxygen, another compound as one donor, and incorporation of one atom of oxygen
Aspect: molecular function
Evidence codes: IBA biological aspect of ancestor

Genes annotated directly (2):
- CG11162 (uncharacterized protein): enables, IBA
- CG1998 (uncharacterized protein): enables, IBA
